# endocrine neuron

Organism: Drosophila melanogaster
Source: Alliance of Genome Resources curated wild-type expression

Any neuron (FBbt:00005106) that is capable of has target end location some hormone secretion (GO:0046879) that has target end location some circulatory system (FBbt:00005057).

Genes expressed here (1):
- Ilp3 (Insulin-like peptide 3): (adult stage, in situ reporter) PMID:18972134

Further genes annotated to more specific terms (23):
amon ap AstC-R2 bero CCAP CenB1A ctrip dac dimm Eh FMRFa klu kn Lk6 Mad Pal1 Pal2 Pdf Phm RapGAP1 sqz svp zfh1

Identifier: FBbt:00007436
Parent terms: is a neurosecretory neuron; is a endocrine cell
Child terms with annotated genes: eclosion hormone neuron (6); Akh secreting cell (1); apterous-expressing neuron of the lateral cluster of the thorax Ap4 (16)
